Organism: Rattus norvegicus
Source: Rat Genome Database disease ontology annotations
Evidence codes: ISO sequence orthology

Genes annotated directly (4):
- Pik3r2 (phosphoinositide-3-kinase regulatory subunit 2): ISO from ClinVar PMID:16199547; ISO from CTD PMID:22729224
- Ccnd2 (cyclin D2): ISO from CTD PMID:24705253
- Pik3ca (phosphatidylinositol-4,5-bisphosphate 3-kinase, catalytic subunit alpha): ISO from CTD PMID:22729224
- Akt3 (AKT serine/threonine kinase 3): ISO from CTD PMID:22729224

Further genes annotated to more specific terms (1):
- Zeb2 (zinc finger E-box binding homeobox 2)

Disease: Megalencephaly-Polymicrogyria-Polydactyly-Hydrocephalus Syndrome
Identifier: DOID:9002403
Synonyms: Megalencephaly, Mega Corpus Callosum, And Complete Lack Of Motor Development; Megalencephaly, Polymicrogyria, Mega Corpus Callosum Syndrome; megalencephaly-polymicrogyria-postaxial polydactyly-hydrocephalus syndrome; Meg-Pmg-Megacc Syndrome; MPPH
Parent terms: is a complex cortical dysplasia with other brain malformations; is a hydrocephalus; is a polydactyly; is a syndrome
Child terms with annotated genes: Megalencephaly-Polymicrogyria-Polydactyly-Hydrocephalus Syndrome 2 (1); Megalencephaly-Polymicrogyria-Polydactyly-Hydrocephalus Syndrome 3 (1); Megalencephaly-Polymicrogyria-Polydactyly-Hydrocephalus Syndrome 1 (2)
